microRNA set: propionyl-CoA biosynthetic process (GO:1902860)
Species: Homo sapiens
Database: miEAA, GO Annotations indirect mature

microRNAs (4):
- hsa-miR-1260b
- hsa-miR-21-5p
- hsa-miR-23b-3p
- hsa-miR-9-5p
